Organism: Homo sapiens
Source: Harmonizome dataset DisGeNET Gene-Disease Associations
Set type: disease
Association: gene-disease associations curated from genetic association studies
Measurement: genetic association by data aggregation from genome-wide association and other genetic association studies

Genes (24):
CEP120 CILK1 DYNC2H1 DYNC2I1 DYNC2I2 DYNC2LI1 DYNLT2B EVC2 FLVCR1 IFT122 IFT140 IFT172 IFT43 IFT52 IFT80 INTU KIAA0586 NEK1 PPP1R2C TCTN3 TTC21B UCN2 WDR19 WDR35

Gene set: Short Rib-Polydactyly Syndrome
Link: https://www.disgenet.org/browser/0/1/0/C0036996
